Organism: Homo sapiens
Source: Enrichr library BioPlex 2017
Set type: proteins that physically interact with the named protein or belong to its complex
Resource: http://bioplex.hms.harvard.edu/

Genes (23):
ICE2 CA8 ADAMTS18 ASCC1 ALDH3A1 DDX19B CCDC82 TBC1D22B GTF2B ZSCAN20 ALDH2 ITGA9 UGT1A10 FTH1 SINHCAF DDX31 PLK2 PDE4DIP NPB RNF25 CDK15 HBM KHDC4

Gene list: IGKC
